Organism: Homo sapiens
Source: DSigDB
Evidence: approved drug, PubChem bioassay activity

Targets (18):
- CHRM1 (cholinergic receptor muscarinic 1): IC50 0.346 uM
- CHRM2 (cholinergic receptor muscarinic 2): IC50 1.05 uM
- CHRM3 (cholinergic receptor muscarinic 3): IC50 0.647 uM
- CHRM4 (cholinergic receptor muscarinic 4): IC50 0.372 uM
- CHRM5 (cholinergic receptor muscarinic 5): IC50 0.162 uM
- CYP1A2 (cytochrome P450 family 1 subfamily A member 2)
- CYP2C19 (cytochrome P450 family 2 subfamily C member 19)
- CYP2C9 (cytochrome P450 family 2 subfamily C member 9)
- CYP2D6 (cytochrome P450 family 2 subfamily D member 6 (gene/pseudogene)): Potency 3.9811 uM; Potency 12.5893 uM
- CYP3A4 (cytochrome P450 family 3 subfamily A member 4)
- DRD3 (dopamine receptor D3)
- HRH1 (histamine receptor H1): Ki 0.01479 uM; IC50 0.171 uM
- HRH4 (histamine receptor H4): Ki 42.658 uM
- HTR2A (5-hydroxytryptamine receptor 2A): IC50 1.295 uM
- HTR2B (5-hydroxytryptamine receptor 2B): IC50 1.118 uM
- HTR2C (5-hydroxytryptamine receptor 2C): IC50 0.98 uM
- KCNH2 (potassium voltage-gated channel subfamily H member 2): IC50 2.5704 uM; IC50 26.9154 uM; IC50 31.859 uM
- SLC6A2 (solute carrier family 6 member 2): IC50 3.542 uM

Compound: diphenhydramine
